# congenital myopathy 15

Organism: Rattus norvegicus
Source: Rat Genome Database disease ontology annotations
Evidence codes: ISO sequence orthology

A congenital myopathy that is characterized by symptom onset soon after birth and that has material basis in heterozygous mutation in the TNNC2 gene on chromosome 20q13. Affected infants are hypotonic and have severe respiratory insufficiency and feeding problems, sometimes requiring mechanical ventilation or tube feeding.

Genes annotated directly (1):
- Tnnc2 (troponin C2, fast skeletal type): ISO from ClinVar; ISO from OMIM

Identifier: DOID:0081347
Synonyms: CMYO15; CMYP15; MYONRI; MYOPATHY, CONGENITAL, WITH NEONATAL RESPIRATORY INSUFFICIENCY
Parent terms: is a autosomal dominant disease; is a congenital myopathy; is a neonatal respiratory failure
